Organism: Danio rerio
Source: Alliance of Genome Resources disease annotations
Evidence codes: IEA electronic annotation

Associated genes (1):
- cd28 (CD28 molecule): implicated via orthology, IEA based on CTLA4 (Hsa)

Disease: latent autoimmune diabetes in adults
A type 1 diabetes mellitus that is characterized by a less intensive autoimmune process, highly variable β-cell destruction, different degrees of insulin resistance and heterogeneous titre and pattern of islet autoantibody, sharing features with both type 1 and type 2 diabetes mellitus.
Identifier: DOID:0080846
Synonyms: diabetes mellitus type 1.5; LADA; LADA, latent autoimmune diabetes in adults; latent autoimmune diabetes of adults; type 1.5 diabetes
Parent terms: is a type 1 diabetes mellitus
